negative regulation of translational frameshifting
Rattus norvegicus, Gene Ontology annotations

Any process that stops, prevents or reduces the frequency, rate or extent of translational frameshifting.

Identifier: GO:2001125
Parent terms: is a negative regulation of translational elongation; is a regulation of translational frameshifting
Regulates: negatively regulates translational frameshifting
Aspect: biological process
Evidence codes: IBA biological aspect of ancestor; ISO sequence orthology; ISS sequence or structural similarity

Genes annotated directly (2):
- Rack1 (receptor for activated C kinase 1): involved in, IBA
- Shfl (shiftless antiviral inhibitor of ribosomal frameshifting): involved in, ISS; ISO
